Organism: Homo sapiens
Source: miEAA, MNDR precursor

microRNAs (544):
hsa-mir-1297, hsa-mir-105-1, hsa-mir-933, hsa-mir-1302-4, hsa-mir-615, hsa-mir-1245a, hsa-mir-125b-2, hsa-mir-1323, hsa-mir-514a-3, hsa-mir-621, hsa-mir-505, hsa-mir-16-1, hsa-mir-23a, hsa-mir-500a, hsa-mir-526a-2, hsa-mir-515-1, hsa-mir-518c, hsa-mir-146b, hsa-mir-527, hsa-mir-378c, hsa-mir-518a-1, hsa-mir-941-4, hsa-mir-409, hsa-mir-34b, hsa-mir-30e,
hsa-mir-23b, hsa-mir-140, hsa-mir-564, hsa-mir-941-3, hsa-mir-550a-1, hsa-mir-30c-1, hsa-mir-99b, hsa-mir-20b, hsa-mir-668, hsa-mir-1299, hsa-mir-1471, hsa-mir-509-1, hsa-mir-658, hsa-mir-1-1, hsa-mir-384, hsa-mir-106b, hsa-mir-3186, hsa-mir-493, hsa-mir-28, hsa-mir-575, hsa-mir-1302-7, hsa-mir-18a, hsa-mir-378d-2, hsa-mir-362, hsa-mir-301a,
hsa-mir-302d, hsa-mir-1302-1, hsa-mir-509-3, hsa-mir-26a-2, hsa-mir-376b, hsa-mir-488, hsa-mir-628, hsa-mir-378h, hsa-mir-514a-2, hsa-mir-147a, hsa-mir-509-2, hsa-mir-410, hsa-mir-329-2, hsa-mir-1266, hsa-mir-135a-2, hsa-mir-153-2, hsa-mir-452, hsa-mir-124-1, hsa-mir-637, hsa-mir-19b-2, hsa-mir-126, hsa-mir-135a-1, hsa-mir-27b, hsa-mir-124-3, hsa-mir-512-2,
hsa-mir-544b, hsa-mir-188, hsa-mir-1233-1, hsa-mir-9-1, hsa-mir-454, hsa-mir-132, hsa-mir-320c-2, hsa-mir-640, hsa-mir-1245b, hsa-mir-7-3, hsa-mir-520g, hsa-mir-542, hsa-mir-1229, hsa-mir-7-1, hsa-mir-608, hsa-mir-548c, hsa-mir-148a, hsa-mir-376a-1, hsa-mir-455, hsa-mir-33b, hsa-mir-4306, hsa-mir-181d, hsa-mir-1180, hsa-mir-208b, hsa-mir-767,
hsa-mir-1228, hsa-mir-3179-1, hsa-mir-582, hsa-mir-1290, hsa-mir-451a, hsa-mir-938, hsa-mir-30a, hsa-mir-1915, hsa-mir-675, hsa-mir-1234, hsa-mir-433, hsa-mir-711, hsa-mir-630, hsa-mir-138-1, hsa-mir-187, hsa-mir-492, hsa-mir-1181, hsa-mir-148b, hsa-mir-34a, hsa-mir-494, hsa-mir-301b, hsa-mir-519a-2, hsa-mir-320e, hsa-mir-532, hsa-mir-642a,
hsa-mir-323a, hsa-mir-3151, hsa-mir-32, hsa-mir-92a-1, hsa-mir-2110, hsa-mir-186, hsa-mir-935, hsa-let-7d, hsa-mir-487a, hsa-mir-31, hsa-mir-561, hsa-mir-9-3, hsa-mir-320c-1, hsa-mir-450b, hsa-mir-498, hsa-mir-659, hsa-mir-590, hsa-mir-411, hsa-mir-516b-2, hsa-mir-129-1, hsa-mir-196b, hsa-mir-1305, hsa-mir-516a-1, hsa-mir-153-1, hsa-mir-647,
hsa-mir-133a-2, hsa-mir-338, hsa-mir-181c, hsa-mir-128-2, hsa-mir-3130-1, hsa-mir-765, hsa-mir-589, hsa-mir-3196, hsa-mir-216b, hsa-mir-15b, hsa-mir-1246, hsa-mir-1-2, hsa-mir-3130-2, hsa-mir-944, hsa-mir-29b-1, hsa-mir-760, hsa-mir-320a, hsa-mir-181a-1, hsa-mir-619, hsa-mir-501, hsa-mir-193a, hsa-mir-616, hsa-mir-622, hsa-mir-1224, hsa-mir-521-1,
hsa-mir-517c, hsa-mir-1207, hsa-mir-151b, hsa-mir-141, hsa-let-7a-1, hsa-mir-1302-6, hsa-mir-216a, hsa-mir-147b, hsa-mir-200b, hsa-mir-629, hsa-mir-199a-2, hsa-mir-652, hsa-mir-520e, hsa-mir-499b, hsa-mir-1202, hsa-mir-450a-2, hsa-mir-507, hsa-mir-320d-1, hsa-mir-191, hsa-mir-337, hsa-mir-27a, hsa-mir-320b-2, hsa-mir-200a, hsa-mir-758, hsa-let-7g,
hsa-mir-515-2, hsa-mir-365b, hsa-mir-642b, hsa-mir-92b, hsa-mir-516a-2, hsa-mir-183, hsa-mir-1260a, hsa-mir-1469, hsa-let-7f-1, hsa-let-7a-2, hsa-mir-511, hsa-mir-539, hsa-mir-372, hsa-mir-611, hsa-mir-30d, hsa-mir-744, hsa-mir-1256, hsa-mir-1827, hsa-mir-602, hsa-mir-661, hsa-mir-212, hsa-mir-519b, hsa-mir-103b-2, hsa-mir-490, hsa-mir-571,
hsa-mir-1236, hsa-mir-572, hsa-mir-205, hsa-mir-181a-2, hsa-mir-217, hsa-mir-503, hsa-mir-376c, hsa-mir-155, hsa-mir-125a, hsa-mir-518e, hsa-mir-550b-2, hsa-mir-138-2, hsa-mir-1183, hsa-mir-941-1, hsa-mir-708, hsa-mir-340, hsa-mir-577, hsa-mir-198, hsa-mir-208a, hsa-mir-1303, hsa-mir-92a-2, hsa-mir-298, hsa-mir-302b, hsa-mir-517a, hsa-mir-139,
hsa-mir-17, hsa-mir-339, hsa-mir-320d-2, hsa-mir-24-2, hsa-mir-1233-2, hsa-mir-500b, hsa-mir-30b, hsa-mir-33a, hsa-mir-612, hsa-mir-20a, hsa-mir-548a-3, hsa-mir-660, hsa-mir-335, hsa-mir-526a-1, hsa-mir-210, hsa-mir-583, hsa-mir-10a, hsa-mir-330, hsa-mir-1296, hsa-mir-431, hsa-mir-125b-1, hsa-mir-134, hsa-mir-101-2, hsa-mir-182, hsa-mir-302c,
hsa-mir-299, hsa-mir-625, hsa-mir-483, hsa-mir-378d-1, hsa-mir-627, hsa-mir-3148, hsa-mir-222, hsa-mir-545, hsa-mir-127, hsa-mir-190a, hsa-mir-648, hsa-mir-202, hsa-mir-145, hsa-mir-1302-2, hsa-mir-432, hsa-mir-331, hsa-mir-491, hsa-mir-346, hsa-mir-9-2, hsa-mir-1258, hsa-mir-29a, hsa-mir-1179, hsa-mir-100, hsa-mir-1286, hsa-mir-550b-1,
hsa-mir-223, hsa-mir-769, hsa-mir-632, hsa-mir-557, hsa-mir-718, hsa-mir-190b, hsa-mir-224, hsa-mir-520h, hsa-mir-345, hsa-mir-873, hsa-mir-574, hsa-mir-15a, hsa-mir-130a, hsa-mir-192, hsa-let-7e, hsa-mir-378e, hsa-mir-548d-2, hsa-mir-544a, hsa-mir-142, hsa-mir-641, hsa-mir-151a, hsa-mir-25, hsa-mir-1302-5, hsa-mir-671, hsa-mir-18b,
hsa-mir-448, hsa-mir-603, hsa-mir-497, hsa-mir-26a-1, hsa-mir-508, hsa-mir-379, hsa-mir-324, hsa-mir-371a, hsa-mir-485, hsa-mir-874, hsa-mir-105-2, hsa-mir-370, hsa-mir-513a-1, hsa-mir-103a-1, hsa-mir-449a, hsa-mir-3163, hsa-mir-526b, hsa-mir-1301, hsa-mir-22, hsa-mir-516b-1, hsa-mir-518a-2, hsa-mir-369, hsa-mir-506, hsa-mir-599, hsa-mir-103b-1,
hsa-mir-570, hsa-mir-504, hsa-mir-520a, hsa-mir-523, hsa-mir-154, hsa-mir-1285-1, hsa-mir-146a, hsa-let-7b, hsa-mir-149, hsa-mir-130b, hsa-mir-605, hsa-mir-1247, hsa-mir-617, hsa-mir-449c, hsa-mir-550a-2, hsa-mir-3179-2, hsa-mir-194-2, hsa-mir-373, hsa-mir-122, hsa-mir-361, hsa-mir-520d, hsa-mir-522, hsa-mir-383, hsa-mir-124-2, hsa-mir-519c,
hsa-mir-601, hsa-mir-550a-3, hsa-mir-103a-2, hsa-mir-3940, hsa-let-7i, hsa-mir-524, hsa-mir-662, hsa-mir-181b-1, hsa-mir-519e, hsa-mir-451b, hsa-mir-29c, hsa-mir-329-1, hsa-mir-1287, hsa-mir-584, hsa-mir-300, hsa-mir-766, hsa-mir-215, hsa-mir-423, hsa-mir-378g, hsa-mir-197, hsa-mir-569, hsa-mir-635, hsa-mir-650, hsa-mir-548a-1, hsa-mir-942,
hsa-mir-3179-3, hsa-mir-30c-2, hsa-mir-302a, hsa-mir-378a, hsa-mir-600, hsa-mir-510, hsa-mir-598, hsa-mir-596, hsa-mir-487b, hsa-mir-96, hsa-mir-521-2, hsa-mir-204, hsa-mir-378b, hsa-mir-381, hsa-mir-152, hsa-mir-29b-2, hsa-mir-10b, hsa-mir-95, hsa-mir-365a, hsa-mir-144, hsa-mir-502, hsa-mir-24-1, hsa-mir-19b-1, hsa-mir-636, hsa-mir-512-1,
hsa-mir-646, hsa-mir-520c, hsa-mir-593, hsa-mir-654, hsa-mir-106a, hsa-mir-143, hsa-mir-133a-1, hsa-mir-181b-2, hsa-mir-495, hsa-mir-1227, hsa-mir-663b, hsa-mir-199b, hsa-mir-1285-2, hsa-mir-214, hsa-mir-548a-2, hsa-mir-519a-1, hsa-mir-520f, hsa-mir-429, hsa-mir-7-2, hsa-mir-519d, hsa-mir-518b, hsa-mir-211, hsa-mir-221, hsa-mir-150, hsa-mir-218-1,
hsa-mir-514a-1, hsa-mir-107, hsa-mir-424, hsa-mir-1275, hsa-mir-638, hsa-mir-484, hsa-mir-489, hsa-mir-199a-1, hsa-mir-320b-1, hsa-mir-136, hsa-mir-2861, hsa-mir-595, hsa-mir-1231, hsa-mir-378i, hsa-mir-548d-1, hsa-mir-326, hsa-mir-567, hsa-mir-218-2, hsa-mir-592, hsa-mir-367, hsa-mir-422a, hsa-mir-196a-2, hsa-mir-195, hsa-let-7a-3, hsa-mir-374b,
hsa-mir-1302-8, hsa-mir-375, hsa-mir-2355, hsa-mir-99a, hsa-mir-657, hsa-mir-194-1, hsa-mir-610, hsa-mir-624, hsa-mir-374a, hsa-mir-302e, hsa-mir-614, hsa-mir-655, hsa-mir-513a-2, hsa-mir-520b, hsa-mir-633, hsa-mir-885, hsa-mir-93, hsa-mir-34c, hsa-mir-302f, hsa-mir-499a, hsa-mir-363, hsa-mir-196a-1, hsa-mir-449b, hsa-mir-135b, hsa-mir-663a,
hsa-mir-101-1, hsa-let-7c, hsa-mir-525, hsa-mir-421, hsa-mir-425, hsa-mir-377, hsa-mir-129-2, hsa-mir-16-2, hsa-mir-325, hsa-mir-1293, hsa-mir-98, hsa-mir-26b, hsa-mir-518f, hsa-let-7f-2, hsa-mir-193b, hsa-mir-133b, hsa-mir-296, hsa-mir-4257, hsa-mir-342, hsa-mir-21, hsa-mir-378f, hsa-mir-382, hsa-mir-1322, hsa-mir-513c, hsa-mir-591,
hsa-mir-922, hsa-mir-1302-3, hsa-mir-450a-1, hsa-mir-328, hsa-mir-513b, hsa-mir-128-1, hsa-mir-1273c, hsa-mir-1909, hsa-mir-185, hsa-mir-551a, hsa-mir-19a, hsa-mir-1249, hsa-mir-323b, hsa-mir-200c, hsa-mir-548b, hsa-mir-1271, hsa-mir-376a-2, hsa-mir-297, hsa-mir-552

microRNA set: Anus neoplasms
